Organism: Homo sapiens
Source: Harmonizome dataset GeneRIF Biological Term Annotations
Set type: biological term
Association: gene-biological term associations from literature-supported statements describing functions of genes
Measurement: association by literature curation

Genes (71):
- ABCB1 (ATP binding cassette subfamily B member 1)
- ABCC4 (ATP binding cassette subfamily C member 4 (PEL blood group))
- ABCG2 (ATP binding cassette subfamily G member 2 (JR blood group))
- ASIC3 (acid sensing ion channel subunit 3)
- ATM (ATM serine/threonine kinase)
- CASP3 (caspase 3)
- CASR (calcium sensing receptor)
- CAV1 (caveolin 1)
- CD55 (CD55 molecule (Cromer blood group))
- CDH1 (cadherin 1)
- CTNNA1 (catenin alpha 1)
- CXADR (CXADR cell adhesion molecule)
- CYP1A1 (cytochrome P450 family 1 subfamily A member 1)
- CYP1A2 (cytochrome P450 family 1 subfamily A member 2)
- CYP2B6 (cytochrome P450 family 2 subfamily B member 6)
- CYP2C9 (cytochrome P450 family 2 subfamily C member 9)
- CYP3A4 (cytochrome P450 family 3 subfamily A member 4)
- CYP3A5 (cytochrome P450 family 3 subfamily A member 5)
- DLG4 (discs large MAGUK scaffold protein 4)
- DNAJC7 (DnaJ heat shock protein family (Hsp40) member C7)
- EGR1 (early growth response 1)
- FGFR1 (fibroblast growth factor receptor 1)
- FGFR3 (fibroblast growth factor receptor 3)
- FLNA (filamin A)
- GABBR1 (gamma-aminobutyric acid type B receptor subunit 1)
- GADD45B (growth arrest and DNA damage inducible beta)
- GCM2 (GCM transcription factor 2)
- GSTP1 (glutathione S-transferase pi 1)
- HNF1A (HNF1 homeobox A)
- HNF4A (hepatocyte nuclear factor 4 alpha)
- IL13RA2 (interleukin 13 receptor subunit alpha 2)
- IL1B (interleukin 1 beta)
- INSIG1 (insulin induced gene 1)
- ITGAV (integrin subunit alpha V)
- ITGB1 (integrin subunit beta 1)
- ITGB3 (integrin subunit beta 3)
- JAM3 (junctional adhesion molecule 3)
- KCNJ10 (potassium inwardly rectifying channel subfamily J member 10)
- KL (klotho)
- MAP2K7 (mitogen-activated protein kinase kinase 7)
- MAPK1 (mitogen-activated protein kinase 1)
- MAPK3 (mitogen-activated protein kinase 3)
- MIR122 (microRNA 122)
- MIR466 (microRNA 466)
- NCOA1 (nuclear receptor coactivator 1)
- NCOA2 (nuclear receptor coactivator 2)
- NCOA6 (nuclear receptor coactivator 6)
- NR0B1 (nuclear receptor subfamily 0 group B member 1)
- NR1H4 (nuclear receptor subfamily 1 group H member 4)
- NR1I2 (nuclear receptor subfamily 1 group I member 2)
- NR1I3 (nuclear receptor subfamily 1 group I member 3)
- PLIN1 (perilipin 1)
- PPARA (peroxisome proliferator activated receptor alpha)
- PPP1CB (protein phosphatase 1 catalytic subunit beta)
- PRKAA1 (protein kinase AMP-activated catalytic subunit alpha 1)
- PRKCA (protein kinase C alpha)
- PRKCE (protein kinase C epsilon)
- PTHLH (parathyroid hormone like hormone)
- RAB11A (RAB11A, member RAS oncogene family)
- RCVRN (recoverin)
- RHOA (ras homolog family member A)
- ROCK1 (Rho associated coiled-coil containing protein kinase 1)
- SP1 (Sp1 transcription factor)
- STAMBP (STAM binding protein)
- STAMBPL1 (STAM binding protein like 1)
- TES (testin LIM domain protein)
- TRPV5 (transient receptor potential cation channel subfamily V member 5)
- UGT1A1 (UDP glucuronosyltransferase family 1 member A1)
- UGT2B7 (UDP glucuronosyltransferase family 2 member B7)
- YWHAQ (tyrosine 3-monooxygenase/tryptophan 5-monooxygenase activation protein theta)
- YWHAZ (tyrosine 3-monooxygenase/tryptophan 5-monooxygenase activation protein zeta)

Gene set: car
A cytoskeletal structure composed of actin filaments and myosin that forms beneath the plasma membrane of many cells, including animal cells and yeast cells, in a plane perpendicular to the axis of the spindle, i.e. the cell division plane. Ring contraction is associated with centripetal growth of the membrane that divides the cytoplasm of the two daughter cells. In animal cells, the contractile ring is located inside the plasma membrane at the location of the cleavage furrow. In budding fungal cells, e.g. mitotic S. cerevisiae cells, the contractile ring forms beneath the plasma membrane at the mother-bud neck before mitosis. (Gene Ontology, GO_0005826)
